ZNF821 (zinc finger protein 821)
Homo sapiens, ChEA3, GTEx co-expression library

Content: the 300 genes whose expression follows the factor's most closely across GTEx samples

Co-expressed genes (300):
TLCD3B, CATSPER2, SLX4, C16orf86, MIR9-3HG, LRRC37B, ZNF653, RETREG2, TDRKH, TRIM17, POMT1, ABCA17P, DDX25, WDR97, FAM135B, PCP2, STPG1, TDRD6, CABLES2, SRSF12, GRK4, ZFHX2, MAPKBP1, SSX2IP, HEATR4,
OPRM1, TEKTIP1, DRC5, SYCE1, LETM2, ZNF385C, BSN-DT, KLHDC9, SRPK2, SCNN1D, PRC1-AS1, SURF2, TBPL1, DBIL5P, PIAS4, PGP, SCAND3, PARD6A, KLHDC3, GPR137, PIAS2, KASH5, SPATA7, FZR1, ABCB9,
CYP51A1-AS1, PHKG2, TMEM191C, LINC02395, SLC22A14, ELOF1, MARCHF11, CCDC180, FAM153CP, LRRC56, SUGP2, CCDC136, QRICH2, LINC02396, TLE4, ANKRD19P, LSM14B, CATSPERG, IGDCC3, PHTF1, PRR19, CCDC157, STKLD1, RFPL3S, SNAPC4,
TBC1D10B, GRIK5, SBF1, NOS2P3, GRID2, LRRC73, CSNK1G2, SUGP1, RAE1, C2orf42, DHX30, NAA80, FAM229A, POLB, SLC26A8, NDUFA6-DT, PPM1E, ADNP-AS1, CLEC16A, PDZD9, ZNF213, SPATA33, HDGFL2, CCDC154, EFCAB5,
SYNGR4, LINC02125, PRRC2A, FAM216A, CCDC181, MROH8, THOP1, ZNF709, ZFAND4, CCDC183, TSGA10IP, LRRC27, IBA57-DT, PTDSS2, FIMP1, SMG7, PAFAH1B1, AZIN2, AURKC, TEKT3, USP42, TPTE2, SYP-AS1, SEPTIN12, NPIPB6,
SLC25A41, PPP6R2, IQCC, TTLL13, GARIN5A, TSNAXIP1, SAP130, LRWD1, CFAP184, SPATA21, HSPA4L, PROCA1, ASIC3, ATXN2L, ODF2, NDUFV2-AS1, PRSS55, C16orf96, LINC00533, SMKR1, PPM1J, GGA1, MEIOC, PDRG1, DRICH1,
ACD, CMTM2, ANKMY1, CFAP99, RAB3IP, LINC00642, SYCE3, GTF2F1, CFAP298, LEMD1, ACRBP, VRK3, TTC21A, MYG1, PCSK4, STRADA, MYT1L-AS1, FGF14-IT1, ODAD4, IZUMO4, CFAP53, LEF1-AS1, BAP1, LINC02901, CRACD,
CMTM1, C12orf42, SAXO5, LIAT1, TMEM191A, FBXO15, LKAAEAR1, YBX2, DRC2, CCNA1, GFY, RPL10L, MOV10L1, DYNLRB2, RAB11FIP5, ROPN1L, GTSF1, FNDC11, OAZ3, TULP2, SPPL2C, LINC01664, WBP2NL, CHCT1, LINC01191,
ELP5, FAM221B, ZNF571-AS1, DRC10, MAEL, LINC01356, TCAM1P, SRGAP3-AS3, MARCHF10, FAM209B, ROCK1P1, SPACA1, C16orf90, NCAPH2, TSACC, LYZL4, RBMXL2, ROPN1, C1orf94, IL13, HDGFL1, MRGBP, TCP10L, IQCN, CCDC87,
CCDC42, ACRV1, PHF7, SYCE2, PRKACG, CDIPTOSP, TEX38, SPTBN2, BRD8, FBXO24, PDXK, COX8C, DEUP1, PABPC3, SRRM5, HSPA1L, CFAP97D1, PCYT2, PRKAR2A-AS1, TRIM36, CALR3, GGN, DPY19L2P4, KDM4D, CIC,
CATSPERZ, PLCH1, PFN4, GALNTL5, LYZL2, DSCR9, DNAAF8, C16orf95, ABCG4, FAM186B, GKAP1, APH1B, MORC2-AS1, FAM209A, KCTD2, ZMYND10, SPATA31G1, FAM229B, NUTM1, ZPBP, SLC9B1, PRPS1L1, YPEL1, DSCR8, TMEM210,
PLD6, DOT1L, OSCP1, FUZ, SPMAP2, SPACA4, TMEM225B, SPINK2, ROPN1B, UBL4B, ABHD1, H1-7, ZBTB20, FTMT, TMEM270, SAC3D1, ZNRF4, DRC7, ANKRD30BL, SPATA46, RSPH6A, ATP2B2-IT2, IFT122, SOX30, BOD1L2
